Organism: Homo sapiens
Source: Harmonizome dataset COSMIC Cell Line Gene CNV Profiles
Set type: cell line
Association: gene-cell line associations by copy number variation of gene across cell lines
Measurement: copy number variation by microarray

Low copy number (12):
UGT2B28, OR2T11, OR2T10, IFNA5, KLHL9, ELAVL2, IFNA6, IFNA13, IFNA2, IFNA8, IFNA1, IFNE

Set: NCI-H1666
disease: adenocarcinoma; bronchoalveolar carcinoma (lung primary) (Cell Line Ontology, CLO_0008009)
